Phenotype: regulation of cholesterol storage
Species: Danio rerio
Database: ZFIN single-gene phenotypes, by affected structure or process
Description: Any process that modulates the rate or extent of cholesterol storage. Cholesterol storage is the accumulation and maintenance in cells or tissues of cholesterol, cholest-5-en-3 beta-ol, the principal sterol of vertebrates and the precursor of many steroids, including bile acids and steroid hormones.
Identifier: GO:0010885
Parent terms: is a regulation of lipid storage
Regulates: regulates cholesterol storage
Aspect: biological process

Genes whose perturbation gives this phenotype (1):
- npc1 (Niemann-Pick disease, type C1): (disrupted) WT + MO1-npc1 ZDB-PUB-121005-16
